Organism: Homo sapiens
Source: Harmonizome dataset GO Biological Process Annotations 2015
Set type: biological process

Genes (61):
ADRB3, ADIPOQ, IFIT2, SORL1, CAMK1, ADAM15, CCL23, PPARA, EPB41L5, TMC8, CCM2L, SPAG9, STUB1, ARRB2, ITGA4, CTNNBIP1, LEF1, NOG, USP33, LRPAP1, AURKB, MITD1, RALB, ITGB1BP1, NKX3-1,
IFIT1, CRTAC1, TEX14, SENP2, DAB2, TDG, GSK3B, ISL1, PARK7, DVL1, NES, ANXA2, MAPK8, BAX, WFIKKN2, GTPBP4, HSPA5, RUVBL2, SLPI, KDM1A, PTPRF, IL10, CAV1, AURKA, PRKCD,
LRRK2, GOLGA2, PSEN2, WFIKKN1, ADRB2, ZFPM1, TLE5, TMBIM6, CARM1, MAPK3, PEX14

Gene list: negative regulation of protein binding
Any process that stops, prevents, or reduces the frequency, rate or extent of protein binding. (Gene Ontology, GO_0032091)
Link: http://amigo.geneontology.org/amigo/term/GO:0032091
